Organism: Homo sapiens
Source: Enrichr library BioPlex 2017
Set type: proteins that physically interact with the named protein or belong to its complex
Resource: http://bioplex.hms.harvard.edu/

Genes (14):
OGT, ARK2N, NPHP3, BNIP1, NLRX1, BLTP3A, HCFC1, MYO5C, RNF41, CREB3L2, TRIM26, MYO5A, HCFC2, PDGFC

Set: CREB3
